Disease: leukoencephalopathy with vanishing white matter 4
Species: Mus musculus
Database: Alliance of Genome Resources disease annotations
Description: A leukoencephalopathy with vanishing white matter that has material basis in compound heterozygous mutation in the EIF2B4 gene on chromosome 2p23.
Identifier: DOID:0070371
Synonyms: EIF2B4-RELATED CONDITION; leukoencephalopathy with vanishing white matter 4, with or without ovarian failure; VWM4
Parent terms: is a leukoencephalopathy with vanishing white matter
Evidence codes: IEA electronic annotation

Associated genes (1):
- Eif2b4 (eukaryotic translation initiation factor 2B, subunit 4 delta): implicated via orthology, IEA based on EIF2B4 (Hsa)
